# Kleefstra syndrome

Organism: Homo sapiens
Source: DisGeNET, all sources
Class: Disease or Syndrome

Score 0.1 to 0.3 (1):
EHMT1

Score below 0.1, mostly text-mined (8):
- RCBTB1 (RCC1 and BTB domain containing protein 1)
- GOLGA6A (golgin A6 family member A)
- KMT2B (lysine methyltransferase 2B)
- NR1I3 (nuclear receptor subfamily 1 group I member 3)
- EHMT2 (euchromatic histone lysine methyltransferase 2)
- MED13L (mediator complex subunit 13L)
- GATAD2B (GATA zinc finger domain containing 2B)
- KMT2C (lysine methyltransferase 2C)

UMLS: C4551771
